Organism: Drosophila melanogaster
Source: Alliance of Genome Resources curated wild-type expression

Genes expressed here (1):
- Ptx1 (Ptx1): (embryonic stage 16, in situ reporter) PMID:9431811

Structure: muscle cell of abdominal 8 ventral acute muscle 1
Any muscle cell (FBbt:00005074) that is part of some abdominal 8 ventral acute muscle 1 (FBbt:00059036).
Identifier: FBbt:00007590
Synonyms: A8 VA1 cell; muscle cell of spiracle retractor muscle a; srma cell
Parent terms: is a posterior spiracle retractor muscle cell; is a hypodermal muscle cell of larval abdominal 8; is a muscle cell of ventral acute muscle 1; part of abdominal 8 ventral acute muscle 1
